Organism: Mus musculus
Source: Enrichr library CellMarker 2024
Set type: marker genes of a cell type
Resource: http://bio-bigdata.hrbmu.edu.cn/CellMarker/

Genes (188):
Fgf7, Mgp, Mcm2, Junb, Myd88, Podn, Bhlhe40, Ppp3ca, Naalad2, Tspan17, Syne1, Il1r1, Pid1, Emp2, Tmem106a, Pik3r1, Tnfsf13b, Cd44, Nmb, Gmnn, Lrp6, Atp6v0e, Rab11b, Vtn, Pros1,
Apoe, Ndn, ADH1A, Gabarapl1, Ogfrl1, Lmo1, Mgst3, Ssbp2, Usp53, S100a4, Cp, H3-3B, Cebpg, Oser1, Map1lc3a, Igfbp7, Spock2, Deptor, Nrip1, Cpe, Arhgdib, Cxcl1, Il17d, Gdf10, Med28,
Klf13, Mid1ip1, Ddost, Acp5, Tex264, Cstb, Ntf3, C2, Dusp1, Ccl19, Jun, Armh4, Cntn1, Cfh, Il6, Cav1, Tspan11, Gask1b, Xbp1, Ifitm1, Tmeff2, Eif1, Clec11a, Casp4, Tm2d2,
Zfp36, Ghr, Meox2, Dock9, Cst3, Fmo2, Uap1l1, Serp1, Rgs16, Dpep1, Prdx1, Olfml3, Bri3, Sned1, Ccdc59, Myc, Rspo1, Ifngr1, Ndrg2, Mrpl12, Selenop, Cyp7b1, Entpd2, Eif4ebp1, Gpnmb,
Cxcl12, Atp1a2, Bgn, Sap18, Fbxo6, Arhgap15, Slc29a1, Ranbp1, Zhx3, Nell1, Fam13a, Cd81, Pim1, Gabra3, Oat, Ndufb6, Ldb2, Tmem176b, Pcolce, Tspo, Jund, Med8, Shox2, Cebpb, Tnrc6c,
Inmt, Cd9, Ifitm2, Igf1, Id4, Il6st, Sox9, Dcn, Srsf7, Rbms3, Gstm2, Lsamp, Kitl, Sdc2, Fth1, Cxcl16, Cox7a2, Igfbp3, Tgfbi, Adcyap1r1, Erp44, Usp25, Mpst, Gbp7, Tmem176a,
KLK2, Maged2, Ppl, Nfib, Cd302, Cisd1, Hspb2, Klf5, Dnajb1, Eif4e3, Pfdn2, Gsn, Rpl3, Trim47, Egr1, Mmp3, Epha3, Rpl22l1, Cygb, Mycbp2, Ecm2, Socs3, Cyp1b1, Vit, Acvr2a,
Steap4, Slco2b1, Lhfpl6, Gas6, Ppp1r15a, Fxyd6, Klf9, Cryab, Ier2, Polr2k, Osmr, Icam1, Sec61g

Gene set: Schwalie Et al.Nature.G3 Adipose Tissue Mouse
